triglyceride metabolic process
Drosophila melanogaster, Gene Ontology annotations

The chemical reactions and pathways involving triglyceride, any triester of glycerol. The three fatty acid residues may all be the same or differ in any permutation. Triglycerides are important components of plant oils, animal fats and animal plasma lipoproteins.

Identifier: GO:0006641
Synonyms: triacylglycerol metabolic process; triacylglycerol metabolism; triglyceride metabolism
Parent terms: is a acylglycerol metabolic process
Child terms with annotated genes: triglyceride mobilization (7); triglyceride biosynthetic process (11); triglyceride catabolic process (4)
Aspect: biological process
Evidence codes: IBA biological aspect of ancestor; IMP mutant phenotype

Genes annotated directly (7):
- Gk2 (Glycerol kinase 2): involved in, IBA
- Gpdh1 (Glycerol-3-phosphate dehydrogenase 1): involved in, IMP PMID:16204217
- schlank (schlank): involved in, IMP PMID:19834458
- Gk1 (Glycerol kinase 1): involved in, IBA
- CG17646 (uncharacterized protein): involved in, IMP PMID:17194745
- CG1271 (uncharacterized protein): involved in, IBA
- Thor (thor): involved in, IMP PMID:16103212

Further genes annotated to more specific terms (20):
ACC, bmm, CG1941, CG1946, CG32547, CG33120, Dgat2, dob, FASN1, Hsl, Ire1, Lpin, Lsd-1, mdy, mino, pdgy, Pepck1, Pepck2, Tk, Xbp1
